absent inner hair cell stereocilia
Mus musculus, Mouse Genome Informatics, Mammalian Phenotype annotations of single-gene genotypes

complete absence of the nonmotile, actin-filled specialized microvilli (stereocilia) which are normally arrayed on cochlear inner hair cells

Identifier: MP:0004535
Parent terms: is a abnormal inner hair cell stereociliary bundle morphology

Genes whose perturbation gives this phenotype (2):
- Pou4f3 (POU domain, class 4, transcription factor 3): Pou4f3<tm1Rsd>/Pou4f3<tm1Rsd> PMID:8637595; Pou4f3<tm1Xia>/Pou4f3<tm1Xia> PMID:15254021
- Slc7a14 (solute carrier family 7 (cationic amino acid transporter, y+ system), member 14): Slc7a14<em1Jqu>/Slc7a14<em1Jqu> PMID:35394837; Slc7a14<em1Jin>/Slc7a14<em1Jin> PMID:35394837
